# MP_ABNORMAL_CIRCULATING_FERRITIN_LEVEL

Organism: Mus musculus
Source: MSigDB 2026.2.Mm, Mammalian Phenotype Ontology

deviation from the normal concentration of ferritin, a ubiquitous intracellular protein that stores iron and releases it in a controlled fashion; some ferritin is also found in the blood and is measured in tests for overall iron levels, anemia and chronic diseases

Members (19):
Atp4a, Ccdc198, Cckbr, Cp, Cpox, Dgkz, Foxp2, Fth1, Hamp, Hmox1, Il18bp, Ireb2, Kcne2, Pcmt1, Prkab1, Slc40a1, Slc48a1, Tfr2, Umod

Exact source: MP:0011889
